# corneal ulcer

Organism: Xenopus tropicalis
Source: Alliance of Genome Resources disease annotations
Evidence codes: IEA electronic annotation

Loss of epithelial tissue from the surface of the cornea due to progressive erosion and necrosis of the tissue; usually caused by bacterial, fungal, or viral infection.

Associated genes (4):
- il6 (interleukin 6): marker via orthology, IEA based on IL6 (Hsa)
- LOC108647333 (mucin-2-like): marker via orthology, IEA based on MUC5AC (Hsa)
- muc5ac (mucin 5AC, oligomeric mucus/gel-forming): marker via orthology, IEA based on MUC5AC (Hsa)
- tnf (tumor necrosis factor): marker via orthology, IEA based on TNF (Hsa)

Identifier: DOID:8463
Synonyms: Ulcerative Keratitides; Ulcerative Keratitis
Parent terms: is a keratitis; is a Ulcer; is a Eye Infections
